Organism: Homo sapiens
Source: Harmonizome dataset CTD Gene-Chemical Interactions
Set type: chemical
Association: gene-chemical associations by manual literature curation
Measurement: association by literature curation

Genes (24):
CASP9, CCL2, CSF3, CXCL1, CXCL2, EPHX1, FGF10, GSTM1, GSTM3, GSTP1, GSTT1, IL4, IL5, IL6, KRAS, MAPK14, MAPK8, MPO, NAT2, NF2, SERPINA1, TNF, XRCC1, XRCC3

Gene set: Asbestos
Fibrous incombustible mineral composed of magnesium and calcium silicates with or without other elements. (Chemical Entities of Biological Interest Ontology, CHEBI_46661)
Link: http://ctdbase.org/detail.go?type=chem&acc=D001194
